Organism: Homo sapiens
Source: Harmonizome dataset CTD Gene-Disease Associations (part 2 of 2)
Set type: disease
Association: gene-disease associations by manual literature curation
Measurement: association by literature curation

Genes, continued:
CEL, PYGM, FAH, BGN, TUBB3, H1-2, ALAS2, NEDD4L, TNNI3, NUCLEOLIN, AHNAK, SLC1A4, ST7, DYNLT3, KRT6A, CLIC6, ERP27, SLC7A8, SPTLC2, EXOC4, NRAP, RUNDC3B, TNFRSF11A, GCH1, CTSC,
FBP1, WEE1, HOXA1, PDLIM7, PIGA, DDC, PNPLA2, GSTM2, CNBP, DARS1, CD3G, STAU2, KDM4B, EEF1A2, CD52, RPA1, PFKFB3, SMO, TRIM16, CLIP1, PPM1A, HK1, FGF9, XPA, ARHGDIA,
PLA2G12B, ALPG, SLC44A5, ROCK2, CDCA5, BCL2L2, SMC4, VCP, CSRP3, OAT, TNFRSF10D, MYRIP, TRIM38, FADS1, SLC1A1, CYBA, PDCD5, FLNC, TCF3, DAXX, PSIP1, SLCO3A1, CD48, ENO3, HMGA1,
GHRL, NEFL, PLXDC2, TIMM23, ALPI, YWHAB, SPHK1, TNFAIP8, PTGER4, CSRP2, E2F2, ERVFRD-1, GINS2, TIA1, CYP2C8, S100A4, EHHADH, EPAS1, KRT10, DBP, SHC1, SPC25, NBL1, PLOD3, MMD,
LRRFIP1, SET, STX3, NME4, IL17RB, VAT1, NCAPD2, KRT1, AK2, ANKRD1, BACH1, MITF, CCN5, HOXA9, CHAC2, RAB8A, NANOS1, FAM43A, RAD54B, PTPN21, BMPER, ROR1, PMS2, MYO10, SEC24D,
RNF13, ZMYND8, SRPRA, CDCA3, IL15, ZC3H3, EGLN3, ANPEP, UPP1, KAT5, CYP3A7, HAMP, STS, CCR2, SLC1A2, ELOVL6, BTG3, APOC1, TCF19, IDH3A, HNRNPA1, CBX5, ATAD2, HDAC3, CAVIN3,
PRF1, CTTN, RPL31, COTL1, TCF7L2, MYO5A, GAS6, ITGAV, CISH, HBB, MATN2, CDCA7L, ME3, UROD, FNBP1L, TUBB4B, NDUFS8, FARP1, CD70, SLC6A20, NDE1, MIA2, TCEA2, CD22, POLR1H,
DEPDC7, NUCB1, TGIF2, NR2F1, TNS1, ACSL5, EDNRA, SDHA, SERPINB9, RIPK2, LGMN, PINK1, SFXN1, DTL, CD4, DDX17, NEMP1, NR1D1, THBD, IL17A, PPARD, RMI2, SKA2, MACROH2A2, HYLS1,
NRG2, SYNGR3, SEMA3F, ARHGAP19, VGLL4, FKBPL, NR5A1, GUCY1B1, LUM, NINJ1, SLC16A3, PAICS, SDC1, SLC2A5, PIMREG, CDC42EP3, XRCC4, JAK3, HLA-C, PMS1, LPP, ANK1, SYNGR1, RTKN, IFRD2,
MYOG, H6PD, COL6A2, ABHD4, NET1, SPRR1A, ST3GAL1, ITPR3, DUSP8, FTL, PTGR1, LSS, NTN4, ITM2A, PTGES3, B3GNT5, CCNA1, ZWINT, NT5E, IRF7, ERCC4, SMAD1, CLK1, COL5A2, POLB,
WIPI1, SRSF1, PGF, ACOX1, HP, JAG1, CYP2D6, PRKAR2B, GCNT2, MAP4K4, CRIP2, CORO1A, CCL8, CARS1, NFKBIZ, CLMN, MAPKAPK3, TCF12, CENPM, FDPS, PPP1R1A, CXXC5, OSBPL1A, HIBCH, TRIM63,
RAI14, PSMB1, TAF5, MIR27B, BICDL1, SNX25, FAM171A1, USP4, THRA, EPHA7, BUB3, COPB2, ARSA, OSR2, SRSF7, DEPDC1, PHLDB2, ST3GAL2, ATF7IP, SFPQ, PHTF2, UCHL1, PDX1, DCT, CRISPLD2,
NPY1R, EIF1, IRAK2, IFITM3, LAIR2, A4GALT, YIPF1, PTCH1, CYP26B1, RARG, A2M, MYOD1, DEK, BTF3, XPO1, CD34, SMPDL3A, YPEL5, ACAT2, ADA, ADAM17, GNAI1, NRP2, DKC1, PIK3R3,
ETV5, COL4A2, LIPG, ATP5F1B, RGS4, SST, TCOF1, TMEM45B, APLP1, CLEC11A, SNRPA1, TRIAP1, ATP9A, RALGPS2, MAOB, MYCBP2, RUNX1T1, CD3D, GALM, TRAF5, HMGN3, LHFPL6, MYBL1, MBNL1, HINT1,
RAB4A, STIL, TNIK, NADK2, AKIRIN2, CBFA2T3, FAM171B, SLFN5, KLRK1, PAPSS2, IL7R, SLC25A4, ITGB2, TKT, TRIM2, PSMB10, ANKRD12, MAP3K6, AKR1C1, TNFAIP6, MAGOHB, DRG2, AXL, NFAT5, SLC25A20,
EREG, CXCL3, EIF2A, SHANK2, EDN2, CUX1, TMEM158, PGM3, TIPIN, NUDT4, CLTC, MYO6, SRPX, RBMS1, PLLP, SMYD3, SP100, CEP57, GFI1, CCT8, TFB1M, PTPRA, SPATA20, ANO1, CRISPLD1,
PRR5L, SSH1, LRRC58, CEP135, BOK, MRC1, ATP1B3, KPNB1, ILK, PDPK1, SLC11A2, PDIA4, ABCC6, HOMER1, RASA2, PPP1R14C, LCP2, TCIM, MDFIC, SCAPER, BLZF1, IL15RA, AGA, UACA, THOC1,
CTSL, ABLIM1, SOS1, HOPX, WDHD1, TYRO3, TANK, AGPAT3, ARID5B, MYL2, MERTK, OAS1, PRKCI, RRBP1, ARHGAP18, BST2, BDH1, WSB1, VTN, EIF4A2, TFAM, DIO1, ABCB4, FGFR2, UGT1A3,
ALDH3A2, F2RL1, HSPA1L, HMOX2, MAPK10, THY1, GLUD1, SLPI, IL13, DIAPH3, KRT16, RHBDF1, CHTF18, COBL, NEBL, STX1A, PLCB1, AKR1C2, PHYH, EGLN1, GAS1, FUBP1, RASL11B, LRP1, CDCA8,
PRKD1, UBE2D2, GPD2, P4HA2, ALDH4A1, SPC24, NPPB, HOXA13, DONSON, IFNB1, UPF1, MYF5, MICB, PLA2G15, HES2, RXRG, FCGBP, PRELP, SEC61G, DMXL2, TMEM38B, DNMBP, CSGALNACT1, SNHG32, ACOT11,
CAMTA2, SALL4, TAFA5, TXLNA, BEX2, SNRPD1, ANAPC1, PPAN, HOXA5, SAMHD1, BORA, WSB2, ROBO1, PTPRN2, MB, SLC4A4, RFC4, IHH, SLC27A1, PNRC1, LAMA5, PFKP, MMP10, POLE2, RRAD,
RCAN1, NTRK2, CCK, NCOA4, COX6A2, LSR, NOP56, CLCA1, PTBP1, LIMA1, LY86, GAS7, L1CAM, RRS1, CCL7, HMGCR, LYZ, ITGB6, PAFAH1B1, DNAJB6, ESPL1, G6PC1, CPT1B, GJC1, IFI35,
ITGB7, SEC14L1, SH3BGRL, NMU, RAB23, STK4, RBM5, DHX58, PARP2, MOCOS, AP1G1, SATB1, ORM1, EED, NRARP, TMX4, DKK2, OSBPL10, ANKH, ACTR2, MFAP5, CDC45, OTULINL, OAS3, PRR16,
MIS18BP1, STYX, GPSM1, SKIC8, SPRR2A, MDC1, SKIL, RNASEH2A, ANP32E, SNX10, ATP2A1, DPYSL3, H4C16, ARHGEF7, SRSF3, ITGB4, PPP1R3C, REL, DECR1, ATP7B, NR4A3, PLG, PTGIS, SLC7A2, TNFAIP2,
CES2, SAFB, ELP4, FCHO2, DAZL, SYDE1, ATP23, PPP1R1B, BLVRB, DUT, EXO1, MYH6, AKR1B10, EVI2A, FANCA, RGCC, HCK, SCPEP1, NABP1, PLPP1, IDO1, NFATC3, RASA3, SYNPO, DAB1,
ZFPM1, ZMIZ1, NEK4, LMNB2, PALM2AKAP2, RBBP7, VASN, ASRGL1, PARVA, ITGA4, LGALS3BP, FDXR, C1QB, NDRG2, ASTN2, HLA-G, CD27, CTSA, SFRP5, ARHGAP45, ZBTB1, GNB4, CDC73, SMURF1, PKN2,
SHISA5, CORO1B, CEP68, SEPTIN6, FIGN, RAB3C, ABCB11, HSD17B11, RARRES1, MYO1B, TNS3, DLD, CLDN2, TLR3, C5, CANX, SLC9A1, ADCY9, USP9X, FLRT2, LHX2, PLD3, DOCK8, NUP155, APBB2,
KLF7, TBK1, SMTN, IRX3, BMP5, ELK3, TENT5C, TLE4, PIM3, PTCHD4, CLCN4, C3orf52, MCM3, PSMB3, PPP1R26, CEP128, FAT1, CTSV, SAMD9, FAM111B, CUZD1, EDA2R, PLEKHS1, SCGB2A2, TSPAN31,
SSX4, ZNF165, HBS1L, AOPEP, IER2, ISG20L2, C4orf46, SLC16A14, MIR149, CD72, APOBEC3C, CAPN9, BRAF, IL6R, ACTA1, CAPN1, SLC22A2, RASGRP1, RPL7, MAPK13, AK3, ESRRG, MTHFD1, GZMA, CAPRIN1,
EIF2S1, SLC22A1, FERMT2, MYL12A, ARMCX2, NDUFB4, MLF1, PAEP, SLCO4C1, RIPOR2, AKAP8, HLA-DRA, COL14A1, TUBA8, KCNK5, MFN1, KLHL21, FARSB, FILIP1L, DEPDC1B, ENAH, LTBP4, FRMD4B, LY6D, SPTBN1,
NRF1, LCAT, IGF2R, EPHA2, KYNU, GATA2, CCL11, PRKAA1, HNRNPK, AGO2, CAMK2N1, RPS3A, MDM4, KLF2, ALDH6A1, PLAGL1, PTPRF, CSK, MTR, LNPEP, IBSP, AGAP1, NFATC4, ATRNL1, CAMK2G,
STK38L, IRAG2, TRRAP, IER5L, BAG2, BAG5, SEC31A, SPIN4, SPINT2, PDE8A, RHOB, SHB, VARS1, SNRNP25, VAMP5, VRK1, SFXN2, DCUN1D4, PDLIM5, MCCC2, SLC16A12, ELF1, SRP9, GPM6A, DDIAS,
TNNC2, AK5, BANP, BTG4, ANKMY2, ZNF148, LMOD1, MIR93, MYL12B, MSTN, NUP133, HAUS8, RTN2, DDX42, CTR9, FGD6, REG4, FCER1G, RIPK1, LY96, KRT14, GSK3A, SLC15A1, RBBP6, THBS2,
MASP1, CHAT, LTA, PSMB9, PLTP, CIDEA, MALAT1, OSMR, UBE2T, PPARGC1B, PTPRC, BDKRB1, OXT, CD86, DCAF4, CEP15, PADI1, DNAJA1, RGS1, BASP1, PBX1, RPS6KA5, SLC25A1, ADAM19, CPN1,
PPIC, MAP7, ENTPD1, STBD1, ARHGEF2, GALNT1, MYO1E, TUFT1, COLEC12, TMSB10, ASAH1, ACADL, CD69, BACE1, TUBB2A, MGLL, MPC2, TSPAN12, AMMECR1, HLA-E, LARP1B, CD3E, CDKAL1, MASTL, EXOC6,
TCEAL8, ALPK2, PCBD1, TTC39C, DNER, RNF213, PMPCB, SLC25A11, CUL5, MEOX1, ABHD11, DDX3Y, DOK4, PHF14, FKBP3, EFNB3, AQP9, FOSB, CFL1, HNMT, TTC3, ATF1, ADH1A, SLC6A6, BCAR3,
ZMAT3, LIPA, TEK, ATP5MC1, MIR15B, RFLNA, ESRP1, ZNF367, CENPO, TANC2, TRHDE, RNF186, STX16, PTGDS, CPT2, EFNA1, TNNT2, EPHA1, KISS1, ENDOD1, CENPI, TSHZ1, POLQ, TNNI2, MCF2L,
FRMD4A, IL12A, TSPO, UGT2B7, NAP1L1, PTMA, LIPC, PHACTR2, DLGAP4, HNRNPC, LARGE1, ARHGAP24, TFCP2L1, WWC1, S100A3, MAGED1, TOR1A, SH3BGRL3, RALGAPA1, PEX13, NUAK1, PEX3, MBD4, BICD1, FYB1,
LRR1, DSTN, RNF144B, YPEL2, ITGAX, COX5B, MRAS, DSCC1, RRAS2, PCDH7, CCT5, MDH2, ZNF597, SMARCA4, LSP1, SLC4A7, SNCG, S100A13, PNN, DDAH2, LYPLA1, PLP1, ANKRD10, TARS1, TIPARP,
NTS, EDC3, LINC00312, TMEM267, SDK1, RCCD1, SLC23A2, CTNNA1, ENDOG, GRPEL1, GDA, SLC25A10, UNC50, MAD2L2, MIR150, MIR214, LRRC47, POGLUT2, OGFOD1, TDRD3, HUWE1, RTKN2, PKNOX2, SNRPF, C1QTNF6,
NSMCE4A, TXN, SLC6A3, CD83, GSTA5, FADS2, PPA2, NR5A2, EPRS1, TRIM25, CCNO, PPP1R12A, NPEPPS, CTDSPL, TLN1, TNFRSF9, OSGIN1, RYBP, ZIC1, LAT, TMCC1, MPZL2, TAF9, FBLIM1, GOLM1,
TDG, VSNL1, HNRNPAB, FLOT1, CENPK, TAF1D, NDRG4, COX6B1, IRF3, MYH11, ARPC2, CRH, NR0B2, HMBS, ISYNA1, SIRPA, ANP32A, H2AZ1, CAST, PXN, LOXL1, PRDX4, TRAF6, CEP55, GNRHR,
KMT2A, TES, GLA, SORL1, NFKBIB, BDKRB2, PDE4B, ACACB, ECHS1, RTN4, C1S, CPEB2, FKBP1B, N4BP2L1, NEIL3, SLC12A4, RARRES2, SARDH, UBE2H, LBH, NUDT1, SCARB1, HLF, ESM1, PHIP,
IVL, SLC39A4, CCT2, VPS13A, PDSS1, ADAM12, ADSS2, GAS2L3, SMARCC1, FCHSD2, NUDC, ARL3, PRPF8, PPFIBP2, SLC51A, REEP3, ATP6V1C1, STAG1, LARP6, UBA7, PNKD, CORO1C, CIITA, PKMYT1, MOCS1,
SIVA1, RPL28, ABAT, IKBKG, VPS13C, FBXO11, PPP1R13L, GPC6, COPS5, KLK10, S100A16, CERS6, H3C4, GABPB2, FER, NLRP12, TFCP2, CILP, QTRT1, CLTRN, FMNL2, IPO11, DERA, DOK1, STX17,
AHNAK2, SELP, SLC18A2, FBXO25, CIP2A, MYO18A, SLC41A1, INTS6L, GRAMD4, MIR25, USP18, MAT2A, ACOX2, ANXA6, ATP8B1, CROT, SELENOW, LAMA3, ACADSB, TFDP2, SERPINC1, SLC38A4, CD151, DUSP14, SPINK1,
CRY1, TOPBP1, SLC17A5, ABI1, ADCY2, GDI1, DAAM1, KLK6, MANEA, NAV3, MT1L, UAP1, BANF1, LGALS4, CA4, DOCK4, MYCBP, GASK1B, MLPH, BBS4, PTP4A3, SOCS5, SEM1, FMOD, PHF11,
LCN1, USH2A, NPIPB3, TRH, LEF1, BHMT, IL33R, TGFBI, FUS, AK1, ANGPT2, ISLR, WDR47, SNHG12, IFI16, ADAM22, CREB3, JAM3, DDX27, MOGAT2, SNX4, RCBTB1, RHOF, PNPT1, SOX3,
P2RY4, USP47, PHF19, SH3KBP1, PDGFC, RPL5, DACT1, GLB1, CAVIN2, KRT15, GGH, RABGAP1L, CD274, MSX2, ORC1, CDO1, CIRBP, LAMC2, FKBP11, RGS5, PRTN3, RNF128, ERCC3, MEN1, AQP5,
PALMD, RNF19B, NFE2, NPR2, NUMA1, JCHAIN, SGO2, TSC22D2, ATP8A1, NECTIN2, COL4A3, MED13L, SUB1, ACP1, KCNAB1, MORF4L2, CDS1, GLI3, TBC1D8, SRPK1, ATP2A2, GSTA3, CALM1, TGFBR1, PTH,
AQP4, VCL, YWHAZ, TMEM37, NANOG, CSF2RB, DDX5, PLCE1, RPS6KA2, HES6, PPP1CB, MRPS17, BIN3, MIXL1, MIR206, PRMT2IP, ZDHHC11, ENOSF1, LENG8, UTF1, BCLAF1, MAP1B, NFATC1, CSNK1A1, GJB1,
HOXA11, SYT7, EPB41L3, ILF2, RDM1, WDR19, CBX2, CLP1, GNPTAB, TEX30, EYA3, CAB39L, MRPL20, MIR20B, CLPTM1, FAM3C, NIBAN2, GLYAT, SYBU, MNT, CUTC, PKDCC, MALL, RPL22L1, TOM1,
MYOCD, RNF144A, TEX261, MYH1, ACSS1, TMTC2, AQP11, PLCG2, CSPG4, RPIA, PIP4K2A, FGF13, CLN8, PKP4, NEAT1, CD200, MUTYH, DNAJC9, SLC35D1, CIDEB, TOX3, PCCB, RPL3, RECK, FBXO30,
MMUT, TRPV6, SLC5A6, S100B, CAMK2D, FOXP1, MAGEA6, DCLK1, DEPP1, CAMKK2, LRP8, LIN7A, IREB2, PAPPA, RPL27A, PPBP, SLC16A10, TRAP1, RAD23A, DLC1, HSDL2, PYY, JARID2, UBTF, YRDC,
CCAR1, ZBP1, KRT4, MFN2, AGPAT2, INPP5A, PAIP1, ST8SIA4, STK38, PIPOX, TRA2B, SP7, SACK1D, SCG2, RAB11A, CLIP4, SEPTIN11, MIR663A, PLAC1, TEKT5, CXCR6, TAFA4, KLF17, RAB36, DPP4,
ELAPOR1, MIR1915, PRIMA1, TJAP1, HOTAIR, PTPN18, SYT2, SYT5, PGPEP1, TMED4, FBXL5, PRUNE1, PTPA, MFNG, RALB, RAB28, MIR200C, RPGR, COX11, NDUFA9, FBXO3, STAM2, UTP20, PNLIPRP1, USP5,
MIR193A, MIR638, NEUROG3, ARHGEF16, FOXD3, TMEM168, CPXM2, UBQLN4, MIR10A, POLDIP2, ZNF385B, NUP62CL, MIR20A, GPD1L, MYT1L, EPHX2, AGER, CGB3, CALB1, PLD1, SEC61A1, GSDME, SERPINA6, GARS1, IFI44,
BIN1, FUT8, BMP1, E2F7, POLA2, ST13, TGFBR3, FCGR2A, BAZ1A, SSX2IP, GTF2H1, SLC38A2, CTSZ, VAV2, FXR1, PPID, KNL1, MYBBP1A, ABHD3, PCYT1A, PPFIBP1, FGF12, JAM2, UPF3B, MAP3K4,
FOXJ1, EVL, ESPN, HEXB, THPO, F5, SELL, PAPOLA, GTF2I, DUSP3, KNG1, PEBP1, FOXA2, MAL, VPS13D, ZP3, PIK3C2B, TICAM1, ATP6V0D1, AHSA2P, PXK, PLS1, SSPN, MDN1, SH3GL2,
LMO2, PID1, MIR146A, EIF2B3, PRRG4, FPGS, PAN2, PECR, NOTCH3, RAP1A, RPA2, FADS3, LRG1, MEF2A, SOX11, RDX, ST3GAL5, SAA1, PHB1, OPA1, EXOSC8, COL5A3, POLR1B, NDUFB2, NDUFS3,
AGL, ARHGAP5, DAD1, SH3BP5, SEC62, CDV3, CHST7, MKRN2, MRPS27, NHS, SMAGP, ENTREP3, PRSS22, DHX35, MCMBP, ALYREF, UPK3A, TMEM59L, HAPLN3, MIR203A, COXFA4L3, PRPF38A, WNT7B, NEUROG1, SMTNL2,
TBC1D24, ACTG1, FABP1, PCSK6, GLIPR1, PDHB, CTF1, FZD7, ACADS, CRIP1, CMBL, SOX18, SRSF5, GZMB, ATP2B4, OGDH, CSNK2A1, SFTPB, PSEN1, ZCCHC24, ADCY1, WDR3, MCM8, CLCA2, CD84,
MAP4K1, RHOJ, ARHGEF26, KDM5A, PRMT7, SLC16A11, GUK1, ZDHHC14, BICD2, BBS2, IL27RA, CABYR, GDF9, COMMD3, RSU1, RADX, FAM222B, MIR342, APCDD1L, ZNF32, FAM3D, ABCC11, SYT1, RSRC2, AARS1,
SLC31A2, MIR34A, PLA2G1B, KDM5B, RAPH1, MSI2, MATR3, DCBLD2, FUCA1, JAG2, CARD10, RHOBTB3, NNAT, CCNC, ELL2, ETFB, TIMELESS, PSMC3, NAB2, LAPTM5, GM2A, HAO2, GAMT, HSD17B7, STAT6,
SLC39A14, SLC6A8, NFIA, NFIX, CCL4, NOL3, HLA-F, NID1, TG, GRIN3B, MIR29A, DSC3, STAT5B, AFG3L1P, ANKRD37, UBB, FAM117A, LANCL2, SLIT1, FBN2, TMC6, DBN1, DDX23, KCNE4, FOXB1,
CAD, CEP152, RALGPS1, OLAH, PRRT1, GTF2E2, FKBP9, SUCLG1, NFYA, FMR1, GDPD3, ATIC, IL13RA2, PRPS1, LGALS7, NDUFA3, H2BC4, H2BC9, SLC39A6, PRKAB2, CNTNAP2, CPNE8, CBFB, COX8A, LAMA4,
RAD18, EHMT1, PLCD3, MXRA7, OBSL1, CCNDBP1, RBCK1, OLFML1, AP3M2, GLRX2, TNXB, PAG1, HSF2, ZKSCAN1, RBM8A, PFAS, SCIN, IARS1, TRIM14, PLEK, KBTBD11, RGS20, GINS3, RMND5A, TAF15,
ZMYM3, NUP37, KLK15, NEFH, ZNF23, ZNF445, NHSL3, RELN, ACTC1, GLDC, NT5DC2, SLC13A3, KRT7, INCENP, ARL6IP5, CHAF1B, MRE11, CACNA1C, RPS27L, ADCY6, MRPL12, PARD3, NMT2, KRT13, NOP58,
CTNND1, CYP2J2, MMP11, RCN1, STEAP1, GTPBP2, RAB20, RPL32, MLLT11, TINF2, IRF8, TXN2, AMPD3, MAFG, SMAD4, ARRDC3, TPM4, SIPA1L2, H1-3, CBLL1, ZC3H12A, P2RX5, KCNS3, S100A14, IPO7,
ASAH2, PLAAT4, POLK, NUMB, NXN, EYA4, PRKX, CCDC86, STEAP3, RNF34, GDE1, PLIN2, BABAM2, MIR200B, SMC6, KIFAP3, STRN3, STMN2, RGS3, GPAT3, RAC2, NME2, CELF2, CHORDC1, MTSS1,
METAP2, TUBA1A

Set: Prostatic Neoplasms
Link: http://ctdbase.org/detail.go?type=disease&acc=MESH:D011471
